Organism: Saccharomyces cerevisiae S288C
Source: Gene Ontology annotations
Aspect: biological process
Evidence codes: IEA electronic annotation

Genes annotated directly: involved in, IEA (5):
- PRS1 (ribose phosphate diphosphokinase subunit PRS1)
- PRS2 (ribose phosphate diphosphokinase subunit PRS2)
- PRS3 (ribose phosphate diphosphokinase subunit PRS3)
- PRS4 (ribose phosphate diphosphokinase subunit PRS4)
- PRS5 (ribose phosphate diphosphokinase subunit PRS5)

Further genes annotated to more specific terms (39):
AAH1, ADE1, ADE12, ADE13, ADE16, ADE17, ADE2, ADE4, ADE57, ADE6, ADE8, ADO1, AMD1, APT1, APT2, DAS2, FCY1, FMN1, FUR1, GUA1, GUK1, HPT1, IMD2, IMD3, IMD4,
RNR1, RNR2, RNR3, RNR4, SNZ2, URA1, URA10, URA2, URA3, URA4, URA5, URK1, XPT1, YNK1

GO term: ribonucleoside monophosphate biosynthetic process
The chemical reactions and pathways resulting in the formation of a ribonucleoside monophosphate, a compound consisting of a nucleobase linked to a ribose sugar esterified with phosphate on the sugar.
Identifier: GO:0009156
Synonyms: ribonucleoside monophosphate anabolism; ribonucleoside monophosphate biosynthesis; ribonucleoside monophosphate formation; ribonucleoside monophosphate synthesis
Parent terms: is a nucleoside monophosphate biosynthetic process
Child terms with annotated genes: purine ribonucleoside monophosphate biosynthetic process (28); pyrimidine ribonucleoside monophosphate biosynthetic process (10); FMN biosynthetic process (1)
